# Abnormal right ventricle morphology

Organism: Homo sapiens
Source: Human Phenotype Ontology gene annotations

An abnormality of the right ventricle of the heart.

Genes with this phenotype in their diseases (1):
- FIBP (FGF1 intracellular binding protein): Tall stature-intellectual disability-renal anomalies syndrome (ORPHA:500095, occasional)

Further genes annotated to more specific terms (75):
ACTA1, ACTC1, ALG9, ALPK3, BMPR2, BTK, CAPNS1, CDH2, CFTR, CITED2, COL13A1, COLQ, CTNNA3, DSC2, DSG2, DSP, DYSF, EFEMP2, EMD, FBXL4, FCGR2A, FLNA, FNIP1, FOXF1, GATA4,
GATA6, GNPTAB, GPC3, GTPBP3, HACD1, IPO8, ITGA7, JUP, KDM2B, KDM6A, KMT2D, LAMB2, LTBP4, MAP3K20, MMP21, MYH6, MYH7, MYL2, NKX2-5, NONO, NOTCH1, NPHP3, NRAP, PIGA, PIGN,
PKP2, PLD1, PLXND1, SCN5A, SCO2, SELENON, SFTPB, SGCG, SLC25A12, SOX17, SOX9, SREBF1, STAMBP, TBX20, TBX5, TGFB1, TGFB3, TLL1, TMEM43, TPM2, TPM3, TRAPPC11, TTN, VIPAS39, VPS33B

Identifier: HP:0001707
Synonyms: Abnormality of the right ventricle; Right ventricular abnormality
Parent terms: is a Abnormal cardiac ventricle morphology
Child terms with annotated genes: Cor pulmonale (15); Right ventricular hypertrophy (33); Hypoplasia of right ventricle (4); Right ventricular dilatation (22); Right ventricular cardiomyopathy (7); Fibrofatty replacement of right ventricular myocardium (1)
